MP:0005562 decreased mean corpuscular hemoglobin
Mus musculus, Enrichr library MGI Mammalian Phenotype 2017

Set type: genes associated with a phenotype

Genes (72):
- Slc40a1 (solute carrier family 40 (iron-regulated transporter), member 1)
- Slc11a2 (solute carrier family 11 (proton-coupled divalent metal ion transporters), member 2)
- Rasa3 (RAS p21 protein activator 3)
- Clec10a (C-type lectin domain family 10, member A)
- Klf1 (Kruppel-like transcription factor 1 (erythroid))
- Ahsp (alpha hemoglobin stabilizing protein)
- Hbb-b1 (hemoglobin, beta adult major chain)
- Ppp2r2b (protein phosphatase 2, regulatory subunit B, beta)
- Prom2 (prominin 2)
- Nsun2 (NOL1/NOP2/Sun domain family member 2)
- Asxl1 (ASXL transcriptional regulator 1)
- Eps15 (EGFR pathway substrate 15)
- Kdm5c (lysine demethylase 5C)
- Rhbdf1 (rhomboid 5 homolog 1)
- Sh3tc2 (SH3 domain and tetratricopeptide repeats 2)
- Atp6v1b2 (ATPase, H+ transporting, lysosomal V1 subunit B2)
- Usp21 (ubiquitin specific peptidase 21)
- Tent5c (terminal nucleotidyltransferase 5C)
- Wars1 (tryptophanyl-tRNA synthetase1)
- Smc3 (structural maintenance of chromosomes 3)
- Prkag1 (protein kinase, AMP-activated, gamma 1 non-catalytic subunit)
- Slc20a1 (solute carrier family 20, member 1)
- Epb41 (erythrocyte membrane protein band 4.1)
- Zmynd8 (zinc finger, MYND-type containing 8)
- Slc7a1 (solute carrier family 7 (cationic amino acid transporter, y+ system), member 1)
- Prkab1 (protein kinase, AMP-activated, beta 1 non-catalytic subunit)
- Lgmn (legumain)
- Itch (itchy, E3 ubiquitin protein ligase)
- Ank1 (ankyrin 1, erythroid)
- G6pdx (glucose-6-phosphate dehydrogenase X-linked)
- Ppp1r15a (protein phosphatase 1, regulatory subunit 15A)
- Cdca5 (cell division cycle associated 5)
- Slc25a21 (solute carrier family 25 (mitochondrial oxodicarboxylate carrier), member 21)
- Gimap6 (GTPase, IMAP family member 6)
- Add1 (adducin 1)
- Ireb2 (iron responsive element binding protein 2)
- Rab5c (RAB5C, member RAS oncogene family)
- Ap4e1 (adaptor-related protein complex AP-4, epsilon 1)
- Hba (hemoglobin alpha chain complex)
- Nprl3 (nitrogen permease regulator-like 3)
- Atp4a (ATPase, H+/K+ exchanging, gastric, alpha polypeptide)
- Exoc6 (exocyst complex component 6)
- C8ORF4
- Picalm (phosphatidylinositol binding clathrin assembly protein)
- Stat1 (signal transducer and activator of transcription 1)
- Sqstm1 (sequestosome 1)
- Hba-a1 (hemoglobin alpha, adult chain 1)
- Cp (ceruloplasmin)
- Rab40c (Rab40C, member RAS oncogene family)
- THUMPD3-AS1
- Prkaa1 (protein kinase, AMP-activated, alpha 1 catalytic subunit)
- Steap3 (STEAP family member 3)
- Gpi1 (glucose-6-phosphate isomerase 1)
- GULOP
- Ghrhr (growth hormone releasing hormone receptor)
- Kcne2 (potassium voltage-gated channel, Isk-related subfamily, gene 2)
- Zfp106 (zinc finger protein 106)
- Tmprss6 (transmembrane serine protease 6)
- Adgrf5 (adhesion G protein-coupled receptor F5)
- Vps33b (vacuolar protein sorting 33B)
- Mir144 (microRNA 144)
- Col4a5 (collagen, type IV, alpha 5)
- Hbb (hemoglobin beta chain complex)
- Sgms1 (sphingomyelin synthase 1)
- Mir451a (microRNA 451a)
- Hk1 (hexokinase 1)
- Abcc2 (ATP-binding cassette, sub-family C member 2)
- Add2 (adducin 2)
- Scarf2 (scavenger receptor class F, member 2)
- Pacsin2 (protein kinase C and casein kinase substrate in neurons 2)
- Pld3 (phospholipase D family member 3)
- Pxylp1 (2-phosphoxylose phosphatase 1)
